ZBTB49 (zinc finger and BTB domain containing 49)
Homo sapiens, GTRD 20.06

Method: at least one ChIP-seq meta-cluster of the factor in the promoter, -1000 to +100 bp from the transcription start site

Bound genes (12):
- AC026726.1
- ENSG00000256950
- ENSG00000258017
- GALM (galactose mutarotase)
- LGALS2 (galectin 2)
- MIR615 (microRNA 615)
- PNKP (polynucleotide kinase 3'-phosphatase)
- PSMD9 (proteasome 26S subunit, non-ATPase 9)
- RDH12 (retinol dehydrogenase 12)
- SNUPN (snurportin 1)
- TBL1X (transducin beta like 1 X-linked)
- TUBA1B (tubulin alpha 1b)
